Gene set: Pulmonary lymphangioleiomyomatosis
Species: Homo sapiens
Database: Enrichr library DisGeNET
Set type: genes associated with a disease
Resource: https://www.disgenet.org

Genes (9):
- ANXA6 (annexin A6)
- ESR1 (estrogen receptor 1)
- REN (renin)
- TSC2 (TSC complex subunit 2)
- UBASH3B (ubiquitin associated and SH3 domain containing B)
- STAT3 (signal transducer and activator of transcription 3)
- BSG (basigin (Ok blood group))
- RPS6 (ribosomal protein S6)
- PGR (progesterone receptor)
